Organism: Mus musculus (genes given as human orthologs)
Source: Harmonizome dataset MPO Gene-Phenotype Associations
Set type: phenotype
Association: gene-phenotype associations from phenotyping studies of knockout mice
Measurement: association by various assays depending on phenotype

Genes (33):
DUSP1, BDNF, NF1, SOX10, PHOX2B, FFAR3, PLXNA4, EGR3, CASP2, PDS5B, GDNF, ERBB3, HRK, ASCL1, CREB1, NTRK1, DLL3, BAX, NGF, ARTN, ERBB2, BCL2L11, NPY1R, NTF3, SEMA3A,
BCL2, RET, NRG1, SOX11, GFRA3, EGLN3, MAGED1, PHOX2A

Gene list: abnormal sympathetic system morphology
any structural anomaly of the part of the autonomic nervous system that innervates smooth muscle, cardiac muscle and glands and mediates the body's response to stressful situations (Mammalian Phenotype Ontology, MP_0001007)
Link: http://www.informatics.jax.org/searches/Phat.cgi?id=MP:0001007
